# phagophore assembly site

Organism: Candida dubliniensis CD36
Source: Gene Ontology annotations
Aspect: cellular component
Evidence codes: IEA electronic annotation

Punctate structures proximal to the endoplasmic reticulum which are the sites where the Atg machinery assembles upon autophagy induction.

Genes annotated directly (2):
- CD36_11380 (uncharacterized protein): located in, IEA
- CD36_42480 (beclin 1): located in, IEA

Identifier: GO:0000407
Synonyms: PAS
Parent terms: is a cellular anatomical structure; part of cytoplasm
